# PMC8961674-Table6.XLSX-methylation HS-annot Symbol MAP3K14

Organism: Homo sapiens
Source: Enrichr library Rummagene kinases
Set type: gene sets mined from supplementary tables of open-access papers
Resource: https://rummagene.com/

Genes (10):
ANKRD33 FABP12 OPN1SW PDE8A PLK5 PPM1N RBP3 RIIAD1 SAMD7 UBAP1L

Study: PMC8961674
